Organism: Escherichia coli K-12
Source: Gene Ontology annotations
Aspect: biological process
Evidence codes: IDA direct assay; IGI genetic interaction

Genes annotated directly (4):
- rplK (50S ribosomal subunit protein L11): acts upstream of or within, IDA PMID:17095013
- rsd (regulator of sigma D): acts upstream of or within, IGI with relA PMID:29915072
- ftsY (signal recognition particle receptor): involved in, IDA PMID:35217658
- ytfK: acts upstream of or within, IGI with relA PMID:31848343; IGI with spoT PMID:31848343

GO term: stringent response
A specific global change in the metabolism of a bacterial cell (the downregulation of nucleic acid and protein synthesis, and the simultaneous upregulation of protein degradation and amino acid synthesis) as a result of starvation.
Identifier: GO:0015968
Parent terms: is a cellular response to starvation
